# developmental and epileptic encephalopathy 6B

Organism: Saccharomyces cerevisiae S288C
Source: Alliance of Genome Resources disease annotations
Evidence codes: IEA electronic annotation

A developmental and epileptic encephalopathy characterized by early-infantile seizure onset, profoundly impaired intellectual development, and a hyperkinetic movement disorder that has material basis in heterozygous mutation in the SCN1A gene on chromosome 2q24.

Associated genes (1):
- CCH1 (calcium channel protein CCH1): implicated via orthology, IEA based on SCN1A (Hsa)

Identifier: DOID:0070379
Synonyms: DEE6B; developmental and epileptic encephalopathy 6B, non-Dravet
Parent terms: is a autosomal dominant disease; is a developmental and epileptic encephalopathy
